# myosin heavy chain binding

Organism: Homo sapiens
Source: Gene Ontology annotations
Aspect: molecular function
Evidence codes: IBA biological aspect of ancestor; IEA electronic annotation; IPI physical interaction; NAS non-traceable author statement

Binding to a heavy chain of a myosin complex.

Genes annotated directly (7):
- CORO1A (coronin 1A): enables, IPI with MYH9 PMID:23100250
- MYBPC3 (myosin binding protein C3): enables, IPI with MYH7 PMID:17192269
- MYL12A (myosin light chain 12A): enables, IBA
- MYL12B (myosin light chain 12B): enables, IBA; IEA
- MYL2 (myosin light chain 2): enables, NAS PMID:8287067
- MYL9 (myosin light chain 9): enables, IBA; IEA
- NKD2 (NKD inhibitor of Wnt signaling pathway 2): enables, IPI with MYH9 PMID:18504258

Further genes annotated to more specific terms (6):
SPTBN5, MYL4, CALML4, MYL3, LIMCH1, STX1A

Identifier: GO:0032036
Parent terms: is a myosin binding
Child terms with annotated genes: myosin head/neck binding (3); myosin tail binding (1); myosin II heavy chain binding (3)
